Gene set: ACTH-independent macronodular adrenal hyperplasia
Species: Homo sapiens
Database: Enrichr library Rare Diseases GeneRIF ARCHS4 Predictions
Set type: genes associated with a disease
Resource: https://www.ncbi.nlm.nih.gov/gene/about-generif

Genes (200):
TMOD1, HSPB6, FXYD6-FXYD2, MGLL, FHL1, PARM1, GSN, TLE5, ARHGEF40, CCDC3, SORBS1, PNPLA2, SCG3, UCN3, QPCT, RAB3B, SIX1, MYOM1, ENPP2, PALMD, RAB11B, SLC7A2, GNAS, AOC3, PDK4,
GYS1, RGS4, CTBP1, CD99, RXRA, AQP7, STBD1, LDB3, MOB1B, ZBED3, ZNF865, SSR4, GPD1, PLAC9, GCG, SLC38A4, FZD1, SLC29A4, CYSTM1, CYB5R3, CTIF, ALPK3, ADCY6, ARHGEF17, TTR,
G6PC2, RIMBP2, SYNPO, LIMS2, RNASEK, MAFB, ANGPTL2, VSTM4, RASA4, CRY2, PTPRN2, SLC30A8, ELL2, SLC7A8, ACVR1C, TRIM8, ALDH2, CD81, MLIP, SMPD1, ARFGEF3, SRL, SCN4B, COL16A1, CHRDL1,
PLXDC1, LRP1, ECM2, WIF1, BACE1, LMCD1, LEP, ZBTB4, SYT7, CCDC92, RIN2, SNTA1, HSPB7, ZNF358, KCNJ8, MXRA7, LIPE, RP11-385J1.3, AGPAT2, ELAPOR1, KCNIP2, ADGRA2, RHOQ, WDTC1, LAMB2,
WI2-1896O14.1, FAP, PTPRN, PAM, PHLDB1, AKAIN1, ADIPOQ, ARHGAP1, ZDHHC2, SEMA5A, KIF1C, TK2, SPEG, C14orf180, AGPAT3, CRYBA2, JPH2, PCSK2, CD300LG, TOM1L2, FYCO1, ZBTB47, CAMTA2, ABCC8, MEF2D,
NEUROD1, ZCCHC24, VEGFB, LIMCH1, BTNL9, PAPSS2, GLS, GAD2, HGSNAT, TMEM176B, SH3PXD2A, EFEMP2, RFX6, STIM1, NFIC, RAPGEF3, PHKG1, PDGFRB, TNS2, PTP4A3, H6PD, SCGN, DEPP1, CTDNEP1, LPL,
ITGA7, NKX2-2, NEURL1, MEOX1, GPX3, CBX6, CHGB, NUCB1, WNT4, SEMA3G, PDE4DIP, PLIN4, ITIH5, CNTN4, RAI2, GPIHBP1, ACACB, R3HDM2, MLXIPL, CPE, KCNK16, LOXL4, MEOX2, HSPA12B, TSPAN9,
LDHD, CD248, PPP3CB, PPP1R1A, SLIT3, TM4SF4, MAFA, CFC1, SCGB2A1, PLIN1, SYNPO2L, ERO1B, KCNK3, GC, SPRYD3, CD99L2, CIDEC, PEMT, COL15A1, BOK, PDZD2, TRARG1, WFS1, TNS1, NFIX
